TG(16:0/18:3(9Z,12Z,15Z)/22:5(4Z,7Z,10Z,13Z,16Z))
Homo sapiens, Harmonizome dataset HMDB Metabolites of Enzymes

Link: http://www.hmdb.ca/metabolites/HMDB44493
Set type: metabolite
Association: protein-metabolite associations by manual literature curation
Measurement: association by literature curation

Genes (34):
- LIPA (lipase A, lysosomal acid type)
- DGAT1 (diacylglycerol O-acyltransferase 1)
- CEL (carboxyl ester lipase)
- LIPC (lipase C, hepatic type)
- DGAT2 (diacylglycerol O-acyltransferase 2)
- SLC27A1 (solute carrier family 27 member 1)
- APOE (apolipoprotein E)
- CD36 (CD36 molecule (CD36 blood group))
- APOA4 (apolipoprotein A4)
- CPT1B (carnitine palmitoyltransferase 1B)
- MOGAT2 (monoacylglycerol O-acyltransferase 2)
- APOA1 (apolipoprotein A1)
- APOC3 (apolipoprotein C3)
- MOGAT3 (monoacylglycerol O-acyltransferase 3)
- LIPE (lipase E, hormone sensitive type)
- APOB (apolipoprotein B)
- CPT1A (carnitine palmitoyltransferase 1A)
- CES1 (carboxylesterase 1)
- APOA5 (apolipoprotein A5)
- MOGAT1 (monoacylglycerol O-acyltransferase 1)
- PNPLA4 (patatin like domain 4, phospholipase and triacylglycerol lipase)
- PNLIPRP2 (pancreatic lipase related protein 2 (gene/pseudogene))
- PNLIPRP1 (pancreatic lipase related protein 1)
- LIPF (lipase F, gastric type)
- CETP (cholesteryl ester transfer protein)
- MGLL (monoglyceride lipase)
- CPT2 (carnitine palmitoyltransferase 2)
- PNPLA3 (patatin like domain 3, 1-acylglycerol-3-phosphate O-acyltransferase)
- LIPG (lipase G, endothelial type)
- PNLIP (pancreatic lipase)
- P4HB (prolyl 4-hydroxylase subunit beta)
- LPL (lipoprotein lipase)
- MTTP (microsomal triglyceride transfer protein)
- PLB1 (phospholipase B1)
